Organism: Homo sapiens
Source: ChEA3 tissue library, urinary
Content: genes co-expressed with the factor in samples of this tissue

Co-expressed genes (300):
ZNF281, PPIL4, PPP2R5E, PWWP2A, IFT74, ING3, MFAP1, MSANTD4, SNW1, MED19, XRN2, GSPT2, ESF1, WAPL, ASF1A, RNF214, RSBN1, KCNJ2, ABRAXAS2, GMFB, PPP1R12A, GGNBP2, STRBP, KIF2A, RSBN1L,
TGS1, RP11-449H3.3, CTCF, FBXO33, CDC40, CCDC112, PPP4R3A, CAAP1, CTC-487M23.8, MLLT3, SP4, RPL5P3, CWC27, DNAJA2, STRN3, SEPTIN7, MAK16, PSMC6, SMAP1, CGRRF1, PDCL, PUM3, CNOT7, PDS5B, PRRG3,
RDX, ESD, SRP54, LEO1, ZCRB1, SARNP, ATF1, B3GAT2, CDC37L1, NAA35, FIP1L1, ZC3H15, NUFIP1, WBP4, NACA4P, TNFSF13B, ZNF830, FAM76B, PLAA, XPA, SNRNP27, KPNA3, GTF2F2, DNAJA1, BCL2L2-PABPN1,
GTF2A1, VEZF1, TOP1, UBE2N, RBM27, BRAP, PPP2R2A, NRBF2, ZNF106, ZFR, DNAJC2, ARL13B, CCDC34, TENT4B, QKI, TCEA1P2, IWS1, RTF1, RP11-154D6.2, RB1CC1, SIRT1, PPP2R3C, SMC3, HSPA8P16, PURG,
CNOT4, NDUFS4, TMEM35A, DYNC1LI1, THAP1, PCDH17, NDUFC2-KCTD14, PHF20, RTRAF, NEUROD2, PUS3, ARID4A, GPBP1, RPS6KA6, PCDHGA10, ATP2B1, SDAD1, DDX50, GKAP1, ZCCHC10, KIAA1586, NEUROD1, ZNF22, RP13-93L13.2, SMNDC1,
ZFP1, EIF5, SPTY2D1, FGF23, UBE2D1, ZNF644, RNF20, SBNO1, RP9, DNAJC25, CHD1, ADPRM, RBM22, TXNL1, EIF3J, TNRC6C, PRPF40A, THAP12P3, MTF2, CWF19L2, UPF3B, ZNF14, FERMT2, KIF5B, ZNF143,
DNAJC1, AC006539.2, HNRNPA1L3, CNTLN, CEP57, KLHDC8A, CTD-2647E9.1, PHF14, PPP4R2, RP11-574F21.3, ZNF625, PPP3CA, AP000619.6, ZNF302, ZNF184, UBE2R2, EIF4A1P6, CLPX, SRFBP1, ARL14EP, LSM12P1, EPC2, PAK1IP1, CSNK1G3, CDC5L,
CCDC82, APC, LRP6, KLHL9, LCMT2, CCDC160, KCNJ3, PTMAP1, JMJD1C, TMSB15A, ZFP91-CNTF, AC005014.5, AP000568.2, HMGXB4, COPS2, CCT6A2P, STMN2, DNAAF2, RP11-956J14.2, PSMA3, CRNKL1, RPL31P11, CCDC43, TMX2P1, ANKRD13C,
ZCCHC7, BRD7P2, ENTR1P2, AC073055.2, SAV1, RPS4XP20, POLR1F, SLITRK2, LRRCC1, RPLP0P6, RP11-57K17.1, PABPC3, RSF1, RIOK1, RP5-1158E12.2, RP4-775C13.1, RP11-193E15.4, EBAG9, BEX1, FBXO30, RP11-38O23.4, FRG1, PFDN4, NOL7, CSNK1A1L,
SLC39A10, SNX19P2, SYT1, RP11-384B12.2, ZC2HC1A, EEF1A1P38, MBIP, CCT4P1, KMT5B, HMGB1, BRD7P5, SNX6, ZNF148, CTR9, AC092570.3, STAG2, HPF1, RP11-324H7.1, APPL1, ETV1, ID2, CACNG2, CETN3, STK24P1, CCDC59,
SNRPB2, EIF3EP1, UBLCP1, RPSAP48, TCF7L2, DHX9P1, RPL7AP60, ABCF2P1, HNRNPA1P43, UBE2B, CLTA, H3-5, KIF3A, RP4-791C19.1, HNRNPA1P74, IPO8P1, RPS19P1, KRT89P, PLA2G7, RANBP6, TBPL1, SCFD1, CTA-242H14.1, AC022182.2, PLEKHA3P1,
EEF1A1P17, EIF4BP7, GTF2A2, AC092569.2, RP11-618P17.4, SC22CB-1E7.1, TSG101, SRR, NAA16, CTC-479C5.11, EBF1, RSRC2, NCALD, RP11-616L12.4, WBP11P1, RP11-78H18.2, HNRNPKP3, PPP2CA, BCLAF1, THOC2, CHIC2, COPS4, POGLUT2P1, RP3-339A18.3, DHX36

Transcription factor: TOPORS (TOP1 binding arginine/serine rich protein, E3 ubiquitin ligase)
